Organism: Danio rerio
Source: Gene Ontology annotations
Aspect: cellular component
Evidence codes: IMP mutant phenotype; ISS sequence or structural similarity

Genes annotated directly (3):
- gpr161a (G protein-coupled receptor 161a): is active in, IMP PMID:33531430
- mc4r (melanocortin 4 receptor): is active in, ISS
- smo (smoothened, frizzled class receptor): is active in, ISS

GO term: non-motile cilium membrane
The portion of the plasma membrane surrounding a non-motile cilium.
Identifier: GO:0098804
Parent terms: is a ciliary membrane; part of non-motile cilium
